ovarian follicle rupture
Gallus gallus, Gene Ontology annotations

Disruption of theca cell layer releasing follicular fluid and/or the oocyte.

Identifier: GO:0001543
Parent terms: is a ovulation cycle process; part of ovulation from ovarian follicle
Aspect: biological process
Evidence codes: IEA electronic annotation

Genes annotated directly (1):
- NRIP1 (nuclear receptor interacting protein 1): involved in, IEA
